# tyrosine-tRNA ligase activity

Organism: Gallus gallus
Source: Gene Ontology annotations
Aspect: molecular function
Evidence codes: IBA biological aspect of ancestor; IEA electronic annotation; ISS sequence or structural similarity

Catalysis of the reaction: L-tyrosine + ATP + tRNA(Tyr) = L-tyrosyl-tRNA(Tyr) + AMP + diphosphate + 2 H+.

Genes annotated directly (2):
- YARS2 (tyrosyl-tRNA synthetase 2): enables, IEA; IBA
- YARS (tyrosyl-tRNA synthetase): enables, IEA; IBA; ISS

Identifier: GO:0004831
Synonyms: tyrosyl-tRNA synthetase activity
Parent terms: is a aminoacyl-tRNA ligase activity
